# EBF2 (EBF transcription factor 2)

Organism: Homo sapiens
Source: ChEA3 tissue library, fibroblast
Content: genes co-expressed with the factor in samples of this tissue

Co-expressed genes (299):
ABCA8, MEOX2, SH3D19, AHR, PDE1A, C7, IL26, LSP1, MEDAG, EBF3, SNX25, PTX3, ZBTB16, CHI3L1, CHST1, EPS8, SERPINA3, LAMA2, PNMA2, ABCA9, TBX20, PCOLCE2, HIGD1AP18, OR2W3, MGP,
BNIP3P38, TGFBR2, RP11-449I17.9, CACNB4, RP11-282M16.1, DUXAP9, ABCA6, SRPX, CRLF1, PLCXD3, NFIB, FBN1, ENDOD1, LAMC1, PAPPA2, HTR1DP1, SORBS2, GGT5, MAOA, NPY2R, OR2L9P, TMEM229A, NBEAP3, DEPTOR, CIDEC,
NPR3, RP11-240E2.2, RP11-344N17.2, EFEMP1, RP11-359P18.2, MFAP5, COXFA4L2, VCAN, MYO1E, TM4SF19-DYNLT2B, SCUBE3, C6, GOLGA8F, TLR4, NPR1, SRGN, DMD, ADRA2C, RP11-568G11.5, CCDC80, SPARCL1, PLXNA4, ABI3BP, NID1, RP11-415I12.2,
CARD6, SPATA22, FLRT2, AP000769.1, AQP5, PDLIM5, FKBP5, ITGA10, UNC5C, HMGB3P10, BANF1P2, CREG1, ECM2, UBQLN3, NRK, TMEM132C, RPS6KA2, SEMA3C, PLCL1, FGF16, IL36R, ANGPTL5, CTD-2008O4.1, PTGES3P2, OR2L1P,
FZD4, PRUNE2, SGMS2, TSKS, GPIHBP1, RP11-403F21.4, CNTNAP3, WT1, EVA1C, RP11-47G11.2, XPNPEP2, CYP1B1, AC226119.4, POSTN, CNTNAP3B, GCNT1, ACSM5, ESYT2, EBF1, RP11-136C24.1, COL3A1, SETD7, SIX2, DUXAP8, AC008850.3,
C3, IGKV1OR-2, GAPDHP62, RP11-408I18.9, ATF5, SACK1A, ANKIB1, RP11-254B13.4, PPFIBP1, ASAP3, ENG, APBB2, MORF4L1P7, ALDH1L1, PLCH2, ATL3, PROS1, MTURN, ADAMTS2, PPP1R1B, CFH, ALDH1L2, ERCC6, LHFPL2, MELTF,
AFAP1, MXRA7, AKR1B1P6, ANGPT2, ARHGAP21, SFRP4, LARP7P4, TMEM200A, FN1, HIF1A, XRN1, RAPH1, ADAM12, CYGB, SPRY1, BUD13P1, ZNF70P1, APOE, NAV1, C1QTNF1, RAP2A, SPOCK1, GGTLC4P, HMGN2P18, HHIP,
CRYAB, PRG4, NEBL, RP5-1046G13.2, HMGN2P22, LRRC32, CA12, RP11-403D15.1, CMKLR2, RP11-331N16.1, RGS4, ACE, MAMDC2, YPEL2, SPAG9, SH3PXD2B, EMP1, AP4E1, SYNE3, SPON1, RP11-639E23.1, PDE10A, PCSK1, SPIRE1, BMS1P21,
GPC6, RP11-1H15.1, DLG1, SEC31A, ARHGAP6, RP5-1052I5.2, CHSY3, MSMP, SPMIP4, MDFI, HMCN1, NCOA3, FHAD1, SNED1, FMO2, SLFN5, CCDC8, IL1R1, TMEM95, RP11-648L3.1, SPATA20P1, ISLR, CASP8, CYP4X1, HMGN1P12,
DPYD, IQGAP1, PLSCR4, CPD, CTA-331F8.1, SH3RF1, DOK5, RP11-214J9.1, CMAHP, CHI3L2, ISM1, CTB-159G17.4, COL4A4, CADPS2, KCND2, AOX1, UTRN, NHSL2, FAIM2, ARHGAP35, RP11-712B9.5, UBR3, ITGAV, EPDR1, HMGA2,
ATP10D, SUSD2, ADAMTS12, GBE1, ADD3, RPL17P3, ERRFI1, TMT1A, PEAK1, PAPPA, ERG, TBX18, GNG12, HSPG2, CADM3, TIPE3, PTGFRN, UBE2U, REM2, KCTD9, MBNL2, PRRX1, PNRC1, NBPF10, ADGRL4,
MAML2, PER1, RP11-1021O19.2, RP11-309L24.6, ITGBL1, HTR4, ATF7, RP11-565J7.1, HMGN2P19, ADAMTS15, DYNC2H1, MYC, GOLM1, ROR2, SOBP, GASK1B, HSPE1P1, OLFML2B, TNS1, GALNT1, DMXL1, GATA6, ZEB2, ANKH
